Organism: Xenopus laevis
Source: Alliance of Genome Resources disease annotations
Evidence codes: IEA electronic annotation

Associated genes (2):
- nf1.L (neurofibromin 1 L homeolog): implicated via orthology, IEA based on NF1 (Hsa)
- nf1.S (neurofibromin 1 S homeolog): implicated via orthology, IEA based on NF1 (Hsa)

Disease: optic nerve glioma
Glial cell derived tumors arising from the optic nerve, usually presenting in childhood.
Identifier: DOID:4992
Synonyms: glioma of the optic nerve; Optic Glioma; optic gliomas; optic nerve gliomas
Parent terms: is a brain glioma; is a optic nerve neoplasm
